Gene set: FGF signaling pathway
Species: Homo sapiens
Database: Harmonizome dataset PID Pathways
Description: The family of fibroblast growth factors (FGF) comprises 22 ligands classified into seven phylogenetic subfamilies and three groups by mode of action: the intracellular intracrine and the extracellular paracrine or canonical and endocrine or hormone-like groups. The paracrine subfamilies signal via the fibroblast growth factor receptors (FGFR), receptor tyrosine kinases (RTK). The endocrine subfamily is FGFR-dependent but the affinity towards the receptors is low and relies on Klotho family of transmembrane proteins. The intracrine subfamily is FGFR-independent. Overall, the pathway plays important roles during embryonic and postnatal development, neuromodulation, mineral metabolism and homeostasis. Deregulation of the pathway has been associated with neoplastic and metabolic diseases. (Pathway Ontology, PW_0000328)
Link: http://public.ndexbio.org/#/network/98ed0df6-6192-11e5-8ac5-06603eb7f303
Set type: pathway
Association: protein-pathway associations from curated pathways
Measurement: association by literature curation

Genes (59):
AKT1, BGLAP, CAMK2A, CBL, CDH1, CDH2, CTNND1, CTTN, DUSP6, FGF1, FGF17, FGF18, FGF19, FGF2, FGF23, FGF4, FGF6, FGF8, FGF9, FGFR1, FGFR2, FGFR4, FOS, FRS2, GAB1,
GRB2, HGF, IL17RD, JUN, KL, KLB, MAPK1, MAPK14, MAPK3, MET, MMP9, NCAM1, PAK4, PDPK1, PIK3CA, PIK3R1, PLAU, PLAUR, PLCG1, PTK2B, PTPN11, RPS6KA1, RUNX2, SDC2, SDC4,
SHC1, SOS1, SPP1, SPRY2, SRC, SSH1, STAT1, STAT3, STAT5B
